Transcription factor: CENPB (centromere protein B)
Species: Homo sapiens
Database: ChEA3 tissue library, heart
Content: genes co-expressed with the factor in samples of this tissue

Co-expressed genes (300):
NR1H2, GNA11, FBXW5, RPS6KA4, AGPAT2, SLC66A2, AIP, MAF1, SPRYD3, SLC39A3, BTBD6, INPP5K, CCND3, VPS4A, BORCS6, TMEM109, CUEDC1, ZNF524, TSSC4, UBL4A, SMIM29, BCL7B, PREB, TNIP2, LAMTOR1,
MARCHF2, CCM2, CDIPT, DOHH, CLTB, CHMP7, PEF1, MPG, TST, TOM1, ADAM15, CARD19, TMCO4, TUSC2, POMGNT2, SLC27A4, ACOT8, ZNHIT1, ASB13, DPP7, MYO1C, CCDC107, GTPBP6, FASTK, LRP3,
PRADC1, IFI35, OGFOD3, NINJ1, TMEM250, SSNA1, TMEM203, AURKAIP1, ZNF358, URM1, STX10, RPS19BP1, FBXL15, CDC37, CLPP, CTU2, SLC61A1, CIAO2B, AIFM2, PEX16, TREX1, DGCR6L, TNIP1, COPS7A, PSMD8,
MRPL54, MAP1LC3A, NUCB1, TPRA1, HPCAL1, SNPH, HAX1, HMOX2, SLX9, A4GALT, LSM10, ERCC1, TMEM204, GUK1, GPC1, WDR45, GAS2L1, ARL8A, MBD3, ZNF865, EFNB1, PPP1R37, MUL1, TP53I13, RABEP2,
GYPC, CHLSN, SH3RF3, STOML1, CTSD, GHDC, SELENOO, B3GALT4, CHMP1A, PTGES2, SPR, IRF2BP1, DCTN3, SDHAF1, GSDMD, TOLLIP, PARP10, MIGA2, PSMB10, NDUFB7, HRAS, MRPL41, MRM1, MYPOP, PWWP2B,
IKBKG, CCDC85B, FLOT1, BCS1L, JOSD2, WFS1, DRAP1, MRPL24, THEM6, TESK1, ZNF768, ZER1, KCTD2, MRPS18A, USF2, CD99L2, TMEM205, TMEM115, TXNDC11, FAM234A, SNAPIN, TRADD, FAM89B, SERPINB6, THAP4,
BRMS1, POLG, SLC8B1, SMPD2, IFRD2, ANTKMT, ITPK1, MAPK11, CTBP1, NDUFAF8, C16orf86, TWF2, SURF1, PSMC3, NENF, ZMAT5, CTDSP1, SIGIRR, ECHS1, VAMP5, TINAGL1, DNPEP, TRMT61A, EEFSEC, FBXW4,
FAM3A, DCXR, HS1BP3, HDAC11, ISOC2, RABGGTA, HACL2, PIGT, CD151, R3HCC1, EGLN2, LRPAP1, URGCP, SF3B5, CHCHD2, METTL26, EVI5L, UBTD1, FLYWCH2, MRPL38, SSU72, CDR2L, SIRT2, TCN2, LIN7B,
PHETA1, VSIR, TMEM127, SPSB3, RHOG, NDUFA13, FAM50B, BCL2L2, MRPS24, ACTR1B, RHOC, PLEKHF1, CARS2, MZT2B, OSBPL5, HMGCL, WDR83OS, RPP25L, POLR2J, PPP6R2, NAXE, ENTPD6, ATG4D, REX1BD, CYSTM1,
PHC2, TAX1BP3, INTS11, MCAT, ABHD14A, FAM174A, GLI4, SLC35A4, TSPAN31, MRPL12, CD320, IDH3G, MAP3K10, TMBIM1, SIRT6, GPX1, C19orf53, NBL1, VPS28, CPTP, NDUFA11, TECPR1, FPGS, C11orf68, ZFTRAF1,
ZFYVE19, ZNF787, SHARPIN, RSAD1, RHOD, ADRM1, CIAO3, PSMD13, PCBP4, CLEC3B, NME3, ESRRA, CDK2AP2, IPO13, FXR2, THRA, SMG5, PLEKHM2, POR, DUSP23, BSG, BICD2, CST3, NFKBIL1, C8orf82,
ACADS, PMPCA, HSD17B10, CYC1, PPP1R12C, HSD3B7, ABHD17A, MRPL43, PPP1R11, CMC4, AUP1, MRPS11, TNFSF12, GUCD1, SLC25A28, FKBP2, CHST7, TLE5, ST3GAL3, CCDC106, SCO2, MCRS1, RBCK1, MAP2K3, UBL7
